Aedes densonucleosis virus (STRAIN GKV 002 002): curated Gene Ontology annotations
Source: UniProt-GOA
Evidence codes: ISS sequence or structural similarity

ATP hydrolysis activity (molecular function, GO:0016887)
- NS1 (Initiator protein NS1): enables, ISS

host cell nucleus (cellular component, GO:0042025)
- NS1: located in, ISS
